Disease: Parkinson's disease 17
Species: Homo sapiens
Database: Rat Genome Database disease ontology annotations
Description: A late-onset Parkinson disease that has material basis in heterozygous mutation in the VPS35 gene on chromosome 16q13.
Identifier: DOID:0060897
Synonyms: autosomal dominant Parkinson disease 17; PARK17; Parkinson disease 17; VPS35-RELATED CONDITION
Parent terms: is a autosomal dominant disease; is a late onset Parkinson's disease
Evidence codes: IAGP association of genotype and phenotype; ISS sequence or structural similarity

Genes annotated directly (1):
- VPS35 (VPS35 retromer complex component): IAGP from ClinVar; IAGP from OMIM; IAGP from ClinVar PMID:17576681; 6 more
